Organism: Mus musculus
Source: MSigDB 2026.2.Mm, Mammalian Phenotype Ontology

Members (80):
- Prokr2 (prokineticin receptor 2)
- Cyp19a1 (cytochrome P450, family 19, subfamily a, polypeptide 1)
- Tmprss2 (transmembrane protease, serine 2)
- Gnrhr (gonadotropin releasing hormone receptor)
- Lin28a (lin-28 homolog A)
- Cyp17a1 (cytochrome P450, family 17, subfamily a, polypeptide 1)
- Lhcgr (luteinizing hormone/choriogonadotropin receptor)
- Ggt1 (gamma-glutamyltransferase 1)
- Cux1 (cut-like homeobox 1)
- Gprc6a (G protein-coupled receptor, family C, group 6, member A)
- Zbtb16 (zinc finger and BTB domain containing 16)
- Cdkn2c (cyclin dependent kinase inhibitor 2C)
- Fkbp4 (FK506 binding protein 4)
- Lhb (luteinizing hormone beta)
- Pyy (peptide YY)
- Lrp2 (low density lipoprotein receptor-related protein 2)
- Otx1 (orthodenticle homeobox 1)
- Ifitm1 (interferon induced transmembrane protein 1)
- Acsbg1 (acyl-CoA synthetase bubblegum family member 1)
- Ndufa13 (NADH:ubiquinone oxidoreductase subunit A13)
- Adra1b (adrenergic receptor, alpha 1b)
- Kiss1r (KISS1 receptor)
- Nr5a2 (nuclear receptor subfamily 5, group A, member 2)
- Lep (leptin)
- Sgpl1 (sphingosine phosphate lyase 1)
- Wwox (WW domain-containing oxidoreductase)
- Hmgn3 (high mobility group nucleosomal binding domain 3)
- Irs2 (insulin receptor substrate 2)
- Nr5a1 (nuclear receptor subfamily 5, group A, member 1)
- Guf1 (GUF1 homolog, GTPase)
- Esr1 (estrogen receptor 1 (alpha))
- Tsc22d3 (TSC22 domain family, member 3)
- Ghr (growth hormone receptor)
- Psap (prosaposin)
- H3f4 (H3.4 histone, cluster member)
- Nr3c1 (nuclear receptor subfamily 3, group C, member 1)
- Npr1 (natriuretic peptide receptor 1)
- Prl3c1 (prolactin family 3, subfamily c, member 1)
- Alk (anaplastic lymphoma kinase)
- Sry (sex determining region of Chr Y)
- Lhx9 (LIM homeobox protein 9)
- Egr1 (early growth response 1)
- Abca1 (ATP-binding cassette, sub-family A member 1)
- Nhlh2 (nescient helix loop helix 2)
- Csf1 (colony stimulating factor 1 (macrophage))
- Magel2 (MAGE family member L2)
- Cdkn1b (cyclin dependent kinase inhibitor 1B)
- Ncoa1 (nuclear receptor coactivator 1)
- Timp1 (tissue inhibitor of metalloproteinase 1)
- Hsd17b3 (hydroxysteroid (17-beta) dehydrogenase 3)
- Srgap3 (SLIT-ROBO Rho GTPase activating protein 3)
- Bmyc (brain expressed myelocytomatosis oncogene)
- Usp26 (ubiquitin specific peptidase 26)
- Nr1h3 (nuclear receptor subfamily 1, group H, member 3)
- Lgals3 (lectin, galactose binding, soluble 3)
- Chst8 (carbohydrate sulfotransferase 8)
- Cga (glycoprotein hormones, alpha subunit)
- Gata4 (GATA binding protein 4)
- Brdt (bromodomain, testis-specific)
- Csnk1g2 (casein kinase 1, gamma 2)
- Por (cytochrome p450 oxidoreductase)
- Npy2r (neuropeptide Y receptor Y2)
- Akt2 (Akt serine/threonine kinase 2)
- Prkaa1 (protein kinase, AMP-activated, alpha 1 catalytic subunit)
- Nr0b2 (nuclear receptor subfamily 0, group B, member 2)
- Ddr2 (discoidin domain receptor family, member 2)
- Plekha1 (pleckstrin homology domain containing A1)
- Pde8a (phosphodiesterase 8A)
- Kdm5c (lysine demethylase 5C)
- Safb (scaffold attachment factor B)
- Ar (androgen receptor)
- Tent5d (terminal nucleotidyltransferase 5D)
- Vip (vasoactive intestinal polypeptide)
- Hsd3b6 (hydroxy-delta-5-steroid dehydrogenase, 3 beta- and steroid delta-isomerase 6)
- Dhh (desert hedgehog)
- Pepd (peptidase D)
- Bmi1 (Bmi1 proto-oncogene, polycomb ring finger)
- Avpr1b (arginine vasopressin receptor 1B)
- Fshr (follicle stimulating hormone receptor)
- Npepps (aminopeptidase puromycin sensitive)

Gene set: MP_ABNORMAL_TESTOSTERONE_LEVEL
anomaly in the concentration of a potent androgen that promotes development of male secondary sex characteristics and the development of spermatozoa and may regulate sexual desire and help maintain bone and muscle health in both males and females
Exact source: MP:0011385
